Organism: Mus musculus
Source: Gene Ontology annotations
Aspect: biological process
Evidence codes: IDA direct assay; IEA electronic annotation; IMP mutant phenotype; ISO sequence orthology; ISS sequence or structural similarity

Genes annotated directly (6):
- Acot8 (acyl-CoA thioesterase 8): involved in, ISS; IEA; ISO
- Hbegf (heparin-binding EGF-like growth factor): involved in, ISO; IEA
- Jak3 (Janus kinase 3): involved in, IMP (has input Fasl) PMID:9498750
- Mesd (mesoderm development LRP chaperone): involved in, IDA PMID:21375506
- Mest (mesoderm specific transcript): involved in, IDA PMID:21375506
- Mgat4d (MGAT4 family, member D): involved in, IDA PMID:20805325

Further genes annotated to more specific terms (10):
Aatf Abca7 Adam10 Ago2 Bace2 Gdpd5 Itm2a Itm2b Itm2c Slc2a10

GO term: negative regulation of glycoprotein biosynthetic process
Any process that decreases the rate, frequency, or extent of the chemical reactions and pathways resulting in the formation of a glycoprotein, a protein that contains covalently bound glycose (i.e. monosaccharide) residues; the glycose occurs most commonly as oligosaccharide or fairly small polysaccharide but occasionally as monosaccharide.
Identifier: GO:0010561
Parent terms: is a negative regulation of macromolecule biosynthetic process; is a regulation of glycoprotein biosynthetic process; is a negative regulation of glycoprotein metabolic process
Regulates: negatively regulates glycoprotein biosynthetic process
Child terms with annotated genes: negative regulation of amyloid precursor protein biosynthetic process (9); negative regulation of proteoglycan biosynthetic process (1)
